2-methylacyl-CoA dehydrogenase activity (GO:0003853)
Homo sapiens, miEAA, GO Annotations indirect mature

microRNAs (30):
hsa-miR-519d-3p hsa-miR-5100 hsa-miR-4769-5p hsa-miR-299-3p hsa-miR-26b-5p hsa-miR-628-5p hsa-miR-532-5p hsa-miR-432-3p hsa-miR-93-5p hsa-miR-4662a-3p hsa-miR-215-5p hsa-miR-6739-5p hsa-miR-1245b-3p hsa-miR-4668-5p hsa-miR-4648 hsa-miR-20b-5p hsa-miR-192-5p hsa-miR-3942-3p hsa-miR-1233-5p hsa-miR-4654 hsa-miR-4524b-3p hsa-miR-4662a-5p hsa-miR-6778-5p hsa-miR-20a-5p hsa-miR-6733-5p
hsa-miR-106b-5p hsa-miR-17-5p hsa-miR-3153 hsa-miR-561-3p hsa-miR-9-5p
